Organism: Homo sapiens
Source: ChEA3 tissue library, endocrine glands
Content: genes co-expressed with the factor in samples of this tissue

Co-expressed genes (300):
RAB11B, SART1, NMRAL1, PRR14, GTPBP6, GTF2H4, ACBD4, TAF6L, CCDC106, ZNF428, ECI1, AGPAT1, GPR108, LSR, DUS1L, SCRN2, TMEM141, PPARD, ZDHHC8, DNAJB2, CRELD1, USF2, RING1, CNKSR1, TLE5,
PIGQ, ITPA, GNL1, EVA1B, FBRS, SDF4, VMA22, DTX3, SSBP4, RXRB, MBD6, ZNF865, LMF1, ZMIZ2, DYNC2I2, AIP, SMARCB1, SRRT, NT5C, TMEM198B, CDK5RAP3, MLF2, SYVN1, RNF167, TRADD,
ATN1, LMF2, COASY, EFEMP2, MZT2B, PMF1, DRC4, F8A1, CAPNS1, GNB2, HSPB1, CAMSAP3, GIT1, SOX18, KRT18P41, ASMTL, PCGF2, CCDC61, SORBS3, CFAP298, PRKRIP1, ABHD14B, TMUB1, TMEM259, SH2B1,
CD63, PPDPF, VARS2, CTBP1, FLOT1, GGT7, ASCC2, UCK1, HNRNPA0, CDK11B, FAM167B, PBX2, PABPN1, PHF1, DCST2, TSTD1, TRAPPC14, RAB25, EMD, PRPF40B, CRIP2, POLR2J, ARHGAP33, GPS1, PYM1,
FGFRL1, HEXD, EIF2B5, NPEPL1, AUP1, DNAJC30, STRADA, PLVAP, INO80E, DUT, ABCB8, MOB2, DNAJC4, PHF11, MAGED2, PRSS8, ZNF768, WDR6, SPATA20, SLC22A17, CHMP2A, RP11-163E9.2, TRAF4, GBA2, THRA,
ACD, CYGB, CH507-9B2.9, MRPL38, ZNF384, VPS28, SLC25A23, ZNF784, ZNF524, BACC1, LDOC1, AAAS, HNRNPH3, INTS15, MED25, AKAP17A, TCEAL3, GORASP1, UBALD1, SURF1, DHX58, FIZ1, TMED9, DRG2, TRAPPC3,
OXLD1, ROM1, XAB2, UBXN6, TELO2, CORO1B, ZNF467, TMEM94, NHERF2, BRAT1, STXBP2, NFKBIL1, ARL6IP4, LRRC23, LRCH4, ANO7L1, IGSF8, LRRC75B, MATCAP1, NR1H2, ATP5IF1, S100A13, CTDNEP1, SSH3, PEX6,
ELFN1, RHOT2, MTMR9LP, TAF1C, FAHD2A, AGTRAP, DDAH2, PGAP3, FHIP2B, PRKCSH, PICK1, RBPMS, TPRG1L, NCSTN, COQ8B, CENPT, C3orf36, RPL22, PHETA1, CLDN3, ABHD17A, NRSN2, SIL1, C1orf210, NDUFC2,
SPRYD3, CHPF, PDAP1, RALY, CRTC2, SH3GLB2, G6PC3, TAF6, EEFSEC, DVL3, NOXA1, BCAP31, AP1M2, CENPS, SLC25A11, TSNAXIP1, DAP, YJU2B, HNRNPUL2, PLD2, COXFA4L2, GIPC1, HACL2, XXCOS-LUCA11.5, TOM1L2,
GNAI2, B3GALT6, AGPAT2, CLIC3, AKT1, PJVK, KRT8P36, NR2C2AP, ORMDL3, KLK4, LYPLA2, SIGIRR, ARPC5L, SLC75A1, SLC38A10, MAP3K11, PRIMA1, TNFSF12, TMEM53, VAX2, CCDC74B, CD248, TP53I3, KLHDC9, LTBP3,
RFPL2, RAMP2, LHPP, EOLA2, ZER1, TRIM26, EPS8L1, CFAP36, ACADVL, MT-CO2, AGAP3, CCHCR1, RP4-798A17.5, RABEP2, CYTH2, COPZ1, EMC10, TMEM203, ABHD12, RAB5C, CSNK1D, ZBTB4, DCAF5, FBXL16, SSR4,
MMP15, FOXP4, SNRNP70, DENND6B, HSPA1L, APH1A, PNN, FASTK, A3GALT2, ARFGAP2, CIRBP, CDK18, PSME3IP1, ZBTB22, AAMP, C1orf159, AC012314.1, AC012314.2, AC012314.3, AC012314.4, AC012314.5, AC012314.6, RNF224, ACCS, ZNF219

Transcription factor: ZNF580 (zinc finger protein 580)
